# G protein-coupled glycine receptor activity

Organism: Canis lupus familiaris
Source: Gene Ontology annotations
Aspect: molecular function
Evidence codes: IEA electronic annotation

Combining with glycine and transmitting the signal across the membrane by changing the activity of intracellular G protein signaling.

Genes annotated directly (1):
- GPR158 (G protein-coupled receptor 158): enables, IEA

Identifier: GO:0160079
Synonyms: metabotropic glycine receptor activity; mGlyR
Parent terms: is a G protein-coupled neurotransmitter receptor activity
